# UBE2K human tf ARCHS4 coexpression

Organism: Homo sapiens
Source: Enrichr library ARCHS4 TFs Coexp
Set type: genes whose expression correlates most with the named gene across public RNA-seq samples
Resource: http://amp.pharm.mssm.edu/archs4

Genes (299):
AARS1 ABCF1 AC007016.3 ACACA ACTMAP ACTR1B ADAT2 AKIRIN1 ALKBH1 ANP32A AP2B1 ARPP19 ASPRV1 BFAR BIRC6 BTBD8 BUB1 BUB1B C13orf42 C8orf76 CBS CBX3 CCDC47 CDC25A CDC6
CHAF1A CHML CIAO3 CKAP5 CLDN6 CLYBL COQ10B COQ10BP2 CRIPTO CTD-2046J7.1 CYP20A1 CYP2S1 DAZAP1 DDX21 DDX42 DDX46 DGKG DNMT3B DSCC1 DYNLL2 EIF1AX EIF2S2 EIF3A EIF3B EIF4G2
ELAVL1 ELF1 EPRS1 ERAL1 ERCC8 ETF1 ETV4 FAABTP FAM151B FAM184A FBXW2 FNTB FUBP3 FXYD5 FZD7 G3BP1 G3BP2 GAPDHP1 GAPDHP15 GAPDHP2 GAPDHP21 GAPDHP24 GAPDHP27 GAPDHP28 GAPDHP33
GAPDHP36 GAPDHP38 GAPDHP39 GAPDHP41 GAPDHP42 GAPDHP44 GAPDHP45 GAPDHP46 GAPDHP52 GAPDHP60 GAPDHP61 GAPDHP62 GAPDHP63 GAPDHP64 GAPDHP65 GAPDHP66 GAPDHP67 GAPDHP68 GAPDHP69 GAPDHP70 GAPDHP71 GAPDHP73 GAPDHP75 GORASP1 GPATCH4
GPKOW GPN2 GRPEL2 GRPEL2P2 HADHA HDGF HHLA1 HMGA1 HMMR HNRNPA2B1 HNRNPA3 HNRNPA3P6 HNRNPAB HNRNPD HNRNPL HNRNPM HNRNPU HSP90AB1 HSP90B1 HSPA9 HSPD1 IGF2BP1 IGF2BP3 ILF3 IPO5
IPO7 JPT2 KCNJ14 KDM1A KHDRBS1 KHSRP KICS2 KIFC1 KPNB1 KPTN L1TD1 LAPTM4B LARP1 LARP4 LARS1 LGALS3 LIN28A LMNB1 LMNB2 LOC102724560 LRPPRC LRRN1 LSM14A LYSMD4 LZTS1
MAEA MAP2K3 MCM4 METTL8 MLEC MRM1 MRPL19 MRPS27 MTHFD1L MTND4P6 NAA50 NACC1 NASP NCAPG2 NKAP NLN NPM1 NSMCE2 NUCKS1 NUCLEOLIN NUDT13 NUP153 NUP205 ONECUT1 ORMDL1
OTUD6B PABPC1 PAICS PANK3 PANX1 PARP1 PDAP1 PEX12 PGGT1B PHC1 PIGL PIH1D1 PNO1 PODXL POFUT3 POLR2C POLR3G POU5F1 PPCDC PPP1CC PPP1R2B PPP2R5E PPP3R1 PRKCI PROS1
PROS2P PRPS1 PSIP1 PSMB1 PSMB4 PSMD11 PTPN11 QSER1 QTGAL RAB6D RAB7A RAD23B RBM12 RBM14-RBM4 RBPMS2 RCC1 RCC2 RCOR2 RNF26 RP11-159J3.1 RP11-293I14.2 RP11-347H15.2 RP11-378G13.2 RP11-44N17.1 RP11-616K22.1
RRAS2 S100A6 SALL2 SAV1 SELENOI SEPHS1 SERBP1 SFPQ SLC16A1 SLC35E4 SLC67A2 SLCO4A1 SMARCC1 SPRY2 SRFBP1 SRSF1 SSB SSRP1 STARD7 STN1 STX17 STX6 SUV39H1 SUZ12 SYNCRIP
TADA1 TAF15 TARS1 TAS2R19 TAS2R63P TAS2R64P TBC1D20 TM9SF3 TMED10 TMED10P1 TMED10P2 TMEFF1 TMEM161B TMEM161BP1 TMEM41A TOMM20 TOP1 TRIB2 TRIM28 TRIM39 TRIM71 UBE2E1 UBQLN1 USO1 USP44
USP7 VRTN VTI1A WDR5 WIZ XPO1 XPO5 XPOT XRCC5 YARS2 YBX1 YES1 YIPF3 YWHAE YWHAG ZBTB12 ZHX1-C8orf76 ZIK1 ZNF121 ZNF346 ZNF491 ZNF71 ZSCAN10 ZSCAN21
